Organism: Homo sapiens
Source: DisGeNET, all sources
Class: Disease or Syndrome

Score 0.1 to 0.3 (17):
PLAGL1, ABCC8, HYMAI, KCNJ11, ZFP57, INS, BLK, CEL, GCK, HNF4A, PDX1, NEUROD1, PAX4, HNF1A, KLF11, EIF2AK3, APPL1

Score below 0.1, mostly text-mined (6):
ZACN TNDM1 CDKN1C SLC2A2 KCNQ1OT1 PERCC1

Disease: Transient neonatal diabetes mellitus
UMLS: C0342273
